Alternaria botrytis: curated Gene Ontology annotations
Source: UniProt-GOA
Evidence codes: EXP inferred from experiment

extracellular region (cellular component, GO:0005576)
- alta1 (Allergen Ulo b 1): located in, EXP PMID:21504377
